Organism: Caenorhabditis elegans
Source: Gene Ontology annotations
Aspect: biological process
Further genes annotated only to more specific terms: 349
Evidence codes: IBA biological aspect of ancestor; IEA electronic annotation

Genes annotated directly (1):
- nra-2 (Nicalin): involved in, IEA; IBA

Genes annotated directly: involved in, IEA (6):
- gpn-1 (GlyPicaN)
- lcmt-1 (Leucine carboxyl methyltransferase 1)
- lon-2 (LONg)
- lrk-1 (Leucine-rich repeat serine/threonine-protein kinase 1)
- ppfr-4 (Serine/threonine-protein phosphatase 4 regulatory subunit ppfr-4)
- szy-2 (Protein phosphatase inhibitor 2)

Genes annotated directly: involved in, IBA (13):
- ncs-3 (EF-hand domain-containing protein)
- grk-1 (G protein-coupled receptor kinase 1)
- jmjd-5 (JmjC domain-containing protein 5;N-acetyltransferase domain-containing protein)
- ncs-6 (EF-hand domain-containing protein)
- K10B4.3 (Protein melted homolog)
- ncs-1 (Neuronal calcium sensor 1)
- grk-2 (G protein-coupled receptor kinase 2)
- saps-1 (Serine/threonine-protein phosphatase 6 regulatory subunit)
- cash-1 (Striatin N-terminal domain-containing protein)
- ncs-7 (EF-hand domain-containing protein)
- ncs-4 (EF-hand domain-containing protein)
- ncs-2 (Neuronal calcium sensor 2)
- ncs-5 (EF-hand domain-containing protein)

GO term: regulation of signal transduction
Any process that modulates the frequency, rate or extent of signal transduction.
Identifier: GO:0009966
Parent terms: is a regulation of cell communication; is a regulation of signaling; is a regulation of response to stimulus
Regulates: regulates signal transduction
Child terms with annotated genes: signal complex assembly (1); regulation of G protein-coupled receptor signaling pathway (26); regulation of smoothened signaling pathway (4); regulation of Toll signaling pathway (1); regulation of Notch signaling pathway (35); positive regulation of signal transduction (121); negative regulation of signal transduction (149); regulation of signaling receptor activity (2); adaptation of signaling pathway (4); regulation of Wnt signaling pathway (45); regulation of fibroblast growth factor receptor signaling pathway (4); regulation of insulin receptor signaling pathway (10); regulation of pattern recognition receptor signaling pathway (3); regulation of transmembrane receptor protein serine/threonine kinase signaling pathway (24); modulation of inhibitory postsynaptic potential (1); regulation of glutamate receptor signaling pathway (2); regulation of ERBB signaling pathway (14); regulation of intracellular signal transduction (181); regulation of netrin-activated signaling pathway (1); regulation of neuronal signal transduction (3); regulation of receptor signaling pathway via STAT (1); regulation of integrin-mediated signaling pathway (2); regulation of apoptotic signaling pathway (17)
